Organism: Arabidopsis thaliana
Source: Plant Cistrome DAP-seq (O'Malley et al. 2016)
Assay: DAP-seq on native, methylated leaf genomic DNA
Peaks: 4596
Target rule: peak summit from 1,000 bp upstream to 200 bp downstream of the gene start

Genes with a peak near their start (1922):
BEH3, AT3G27200, PFD5, CDA1, AT3G49980, AT5G17233, SOT12, QWRF3, AT2G27830, AT1G21520, CLE42, AT1G47530, AT5G65205, AT1G23465, WIN2, AT1G77750, CYP71A13, NFD4, AT5G24820, AT2G47890, AT3G17900, AT1G47800, ATG2, PERK6, RHA3B,
AT1G49800, NMNAT, NATA1, bZIP1, DES-1-LIKE, EXPA16, NAC042, NAC084, WAVE2, AT1G12050, MGL, AT2G39650, CYP89A2, AT4G17100, AT4G00895, AT3G50280, PARVUS, PPC2, AT4G35589, AT4G26375, AT3G22070, TRM5, NRT1.1, FLA17, CYP76C2,
AT3G03290, NAC058, AT5G05750, AT1G11170, MYB16, AT4G31248, AT1G28660, IRE1-1, AT5G38940, AT5G52620, AT4G27020, AT1G02550, AT1G51035, AT2G43340, MIR395a, AT4G21926, AO4, AT2G35742, AT2G27290, TRM27, AT1G26450, AT3G15830, SCPL7, AT2G43138, GDU5,
AT3G49307, AT2G16710, AT2G42450, IAA30, IQD5, XDH1, AT5G54860, IDD1, AT3G59300, AT1G76210, SWN, PROPEP5, AT4G11730, AT4G24530, WRKY31, AT3G09960, AT1G24010, AT2G37100, CRF1, CDEF1, AT4G14780, LCR58, AT3G25190, AT4G04957, NPC4,
HIR2, AT1G61688, AT1G03670, DPE1, AT3G11560, XTH13, AT5G67488, AT1G06923, AT4G17080, BG1, AGP3, AT2G16990, ORG1, AT1G27050, AT3G19900, AT5G07820, FRK1, MIR824, AT5G48630, AT3G08670, AT1G23340, AT1G29960, HTA2, ABCG40, APO1,
ELF5A-3, AT1G14500, AT5G14850, AT1G20920, AT5G54865, AT5G14790, AT3G16190, WRKY26, AT5G60010, NQR, AT1G26100, VSR7, WIT1, AT2G42910, AT1G26400, AT2G03300, AT1G78850, AT5G46640, AT4G18425, AT3G46210, POR C, AT5G43590, RGF3, ATMYC1, AT3G09570,
AT4G23103, AT1G09176, AT1G55230, AT2G38350, AT4G30490, AT1G45242, NOXY2, SERAT2;1, AT1G19010, AT5G11980, AKR4C8, AT1G29195, AT1G34520, AT5G03870, AT3G60670, AT5G11470, AT1G08125, FRD3, MEE48, AT4G20115, MYB84, PEX10, AT1G28700, AT1G72800, AT5G39480,
UBP10, AT1G43666, AT2G36350, AT5G62460, BES1, KNAT7, AT3G13070, AT4G36268, AT5G65166, AT3G21338, AT3G05510, FRI, AT1G55220, AT3G60450, LTO1, TLP7, NAC003, NIMIN1, AT2G03410, ZFP8, AT1G61960, AT3G09162, AHBP-1B, AT4G30500, AT2G20670,
AT1G77160, AVA-P2, ARI10, AT2G17010, AT4G23780, AT1G16950, ESC, MYB122, AT4G25710, AT1G04150, AT1G07040, TTA1, STP14, XTH11, AT2G42180, UGT73B4, AT1G50603, PHT1;3, NAC080, AT4G19390, GLN1;4, BPA1, AT3G49220, AT1G24200, WAK5,
NUDX13, AT1G34060, GT72B1, AT4G11560, AT5G26160, ARP1, AT1G05280, GATA23, WOX10, OFP4, AT5G38314, AT2G07687, AT1G19230, AT3G61930, AT5G05220, MYB2, PEX11E, TBL24, AT5G48480, COAD, AT5G01020, CHI, AGL72, AT4G05240, AT1G72580,
AT3G62640, AT1G19330, KCS12, AT3G44006, AT3G06778, AT5G63490, AAE7, LSH4, PAP17, BRCC36A, AT4G09300, AT3G26539, KLCR1, AAE17, AT1G31790, AT4G39955, AT3G49270, AT4G17650, AT1G72290, SEP4, AT5G16200, NAC089, PUT1, FAD6, AT5G18320,
PSB29, AT3G18860, AT1G29240, AT5G01780, AZI1, AT5G67200, AT4G38250, AT5G24010, AT2G16210, AT1G16100, AT4G31520, AT4G09970, emb2738, AT3G02910, PWD, RBE, NAC046, NMT1, NAC3, AT4G33150, AT1G68240, BOR5, BAT5, AT1G66900, AT5G59470,
AT1G31390, AT4G02190, AT1G22610, NUDT10, MYB101, MYB86, CHR38, GAE3, CIPK19, UGE2, AT4G34930, TOPP9, AT1G61400, AT3G08762, AT2G38420, AT1G53100, AT2G36430, AT1G70380, PD1, AT4G37810, AT3G42150, VHA-E3, AT5G47590, AT5G18910, AT4G26380,
AT1G36925, AT5G40150, AT5G51260, AT4G36390, AT5G17390, DOX1, AT3G50665, AT2G14290, IAA13, RFL1, APX3, AT3G57720, AT5G37970, LIG6, TT16, AT5G19860, AT5G27930, SULTR4;1, AT4G18650, AT2G28130, UGT85A7, AT3G58210, AT4G35670, PAO2, AT1G49740,
AT2G21560, AT1G26921, AT4G03290, AT4G19150, XTR6, AT3G59240, AT1G33020, UXS3, AT2G35730, AT3G14250, AT1G04230, PRA1.A3, AT1G31130, AT5G60070, AT2G42900, AT4G17245, GUN1, AT5G05795, AT2G02410, NHL25, LCR75, CLPX, SPPL2, ANAC087, GME,
AT3G01870, MIR163, AT1G10740, AT2G27670, AT3G25260, MIR390b, AT1G51030, AT2G29370, PP2-B1, MIR851, ABCA6, AT4G29950, AT2G38410, DOGT1, PYD1, SHD, ATTPS6, NARA5, DML1, AT3G27110, AT1G53110, AT1G34046, AT1G75580, AT4G01023, AT4G15680,
AT1G30090, AT5G44375, AT5G46780, RLP50, AT1G49032, AT1G78820, AT1G52560, AT1G28140, AT2G12475, AT3G26610, AT5G24880, AT1G77420, BCAT-2, AT1G57860, AT5G11660, AT1G55800, AT1G67530, AT3G51090, TKPR2, AT2G21570, PAH1, CNX7, AT1G27461, AT3G63290, AT3G15357,
AT4G05540, AT1G06930, AT3G04300, AT2G41480, AT3G51390, AT1G04960, AT1G01453, AT2G01023, AT1G62410, ZKT, AT2G25780, ATMRK1, AT3G47380, AT-HSFA5, AT4G29310, RLK4, AT1G52550, AT2G20970, AT5G02021, NAC014, AT5G10660, RPL18, MYBR1, MGD1, LPAT5,
AT1G62530, AT2G44130, AT5G26130, AT2G40250, HMGB6, XTH19, NHL1, AT4G36648, AT4G09100, HXK2, AT5G01215, AT1G60160, AT5G17830, MET18, NSP3, AT1G64840, PDLP1, AT3G58877, AT2G03250, AT4G29960, SPPA, AT4G35030, AT4G19580, SPHK1, STO,
AT1G49560, AT3G51980, CDKC;1, SAP10, AT1G08610, AT5G55840, CPK15, AT1G47280, AT5G25430, AT3G09860, BGLU34, ARL2, AT1G29640, AT1G73602, GSTU12, AT5G49690, AT5G48140, AT1G64800, CVL1, AT4G22240, CYP89A5, GAD5, ALDH3H1, ABCF1, GAMMA-VPE,
MEF20, AT1G49975, KEU, AT3G05400, THO7, ERO1, AT1G46554, GAUT13, RGTB2, AT5G24650, AT1G12663, GLP7, ABCE2, AT1G80130, AT4G12735, AT4G29570, AT4G33160, BG3, AT4G30310, AT4G33860, AT1G66090, AT5G20110, MP, UGT76E12, AAO3,
AT4G08740, MFP2, UBQ11, AT1G12960, UGLYAH, AT1G80230, SKS2, RBL4, AT3G20160, CID13, AT2G43960, AT5G06750, AT2G19410, CCH, AT1G71150, AT3G16560, HB40, AT3G52240, AT1G50590, AT5G41280, AT1G68920, AT2G08986, TPR7, RTFL5, AT3G03930,
AT1G61420, AT5G16120, AT5G65207, PDLP8, AT2G30925, AT4G24350, AT3G03890, GH9B14, AT5G17280, AT1G75090, AT5G62370, RTFL22, FADA, CYP71B3, MYB85, AT1G23149, CYP72A7, AT5G24570, AT1G30750, AT4G01130, AT5G26622, AT5G57610, AT3G28590, AT3G51325, AT1G19715,
AT2G37610, AT4G17900, AT2G22660, FUS3, SYP52, SPPL4, ALDH3F1, AT3G08980, NAC048, AT2G34340, PSY, VEL1, AGL41, MAN6, AT3G13845, AT3G13500, AT5G43560, AT5G37170, APC11, ELI3-1, AT3G19530, AT3G61035, BRH1, ILL6, AT2G34480,
AT4G30690, AT5G05450, AT3G62650, WNK1, DBR1, RD19, AT5G49448, AT3G49115, AT2G42670, EMB1793, AT1G78150, AT2G32050, AT5G07610, AT3G62820, ABCC6, ARI5, NIT4, PHT3;2, AT3G21781, AT3G56350, AT1G72510, AT5G25920, PNG1, AT1G26650, AT1G48080,
AT4G20330, VTE5, AT4G11355, AT5G12270, AT4G14345, AT2G30930, AT5G49990, AT2G44210, SEN1, BTI2, AT2G18590, AT4G15040, AT4G15610, LBD22, RALFL19, AGL91, AT3G07500, GPAT5, ATSPS4F, AT5G38386, AT3G48760, AT5G17380, ILL5, AT5G45530, AT1G61440,
SAL2, AT5G55220, ABCA8, AT3G54200, KPL, ROPGEF7, AT3G11600, AT3G09480, AT1G74360, AT2G44140, AT5G18920, AT5G37220, AT3G45760, NAC028, AT3G21670, BGLU46, AT4G20930, RD21A, AT3G48275, AT3G09505, AT1G05340, GH3.9, AT3G27416, AT1G11850, GAMT1,
AT5G55960, NAC095, AT1G11970, AT1G48070, SR1, AT3G25805, AT5G62620, AT2G42300, AT2G16592, SUVR2, AT2G43610, AT1G49840, NOGC1, AT3G22160, AT1G64142, AT2G18420, SHB1, CESA6, AT5G57840, AT1G32415, GAUT14, UGT76C1, AT1G25530, AT3G11150, A/N-InvB,
AT4G13110, PSF2, AT3G28610, AT1G55680, AT5G03830, CYP97A3, AT4G23330, AT3G45252, ALD1, AT1G77220, ROPGEF10, AT5G58990, AGP23, AT1G35630, AT5G18780, AT5G01030, ATG6, AT5G16360, SWEET2, AT4G26370, AT1G76240, UKL5, AT1G78060, MIR156d, AT1G05080,
HO4, UGT74D1, AT5G62440, AT5G50130, AT1G65550, AT3G11385, BCA6, AT5G66070, AT1G65830, AT4G12580, AT4G39670, MPK19, AT2G04050, AT1G19340, AT5G60260, YSL7, CCL, AT3G13610, UGE5, AT3G25795, RFC1, INO, AT4G15955, PHT4;6, TIM17-1,
AT5G54130, DREB2A, AT1G61450, AT5G41850, AT5G04840, AT2G31480, AT1G31950, AT3G52250, IVD, RPS15AD, AT4G16146, RNS1, AT3G46260, AT2G36200, AT3G06780, AT1G72500, AT5G46490, AT4G17580, AT1G48230, AT3G62590, AT1G23560, AT1G71470, AT5G43450, UCC3, ZFHD1,
BETAG4, MYB45, AT1G79980, GRP19, ERD1, AT5G23750, AT4G33980, MGT5, APP1, AT5G22860, AT5G66658, THAS1, AT1G63010, ZYP1b, AT1G66553, AT5G12420, AT4G22790, XRN4, AT3G53940, ZIP3, SCPL34, AT5G39520, AT5G22340, AT5G56975, AT1G35435,
YSL6, ACHT2, AT2G18370, AT4G38540, AT1G71240, AT1G77145, AT2G29320, RR13, AT2G43490, AT1G73875, AT1G31780, HB16, NHX4, FLA10, PERK14, AT5G51470, NSP5, AT5G37840, SAP7, AT5G67540, AT3G28510, AT1G63950, AT5G16375, EXO70C2, ORP2A,
RSW10, GSTU7, AT3G56260, AT2G43880, AT5G35610, AT1G03050, AT5G59390, ARI12, ARI9, FUR1, AT3G58020, ftsh3, RTFL3, XYL4, NTL8, AT2G02570, AT3G15536, ENODL1, ABCB17, OTP84, PIRL3, AT1G55280, TGA3, SmD3, SAE1A,
AT1G28040, CRK13, VIP1, AT1G72590, CYP711A1, AT5G01732, AT3G06880, AGL86, AT2G22807, AT4G16745, AT3G05390, GA2OX7, AT5G53920, AT3G55890, NAC100, AT2G01990, AT5G10340, AT3G46668, AT4G30680, AT1G64140, PAP1, AT4G16830, SCL1, AT3G06270, AT1G71015,
AT2G18860, SOL1, AT5G65860, AT5G07625, AT3G27420, AT1G30910, HB2, AT4G26095, PIP3, CEP1, AT1G05615, AT1G65130, NFD5, DBE1, GLP5, HTB2, AT4G00090, B160, APC1, AT1G65170, AT5G16140, NF-YB12, AT5G49334, AT5G42050, NET2C,
AT1G63530, AT3G61715, NTL9, SUMO1, AT5G04386, AT1G14130, FTSH8, LCR30, LAC5, AT1G55240, MIR156h, CPK22, CNX2, AT5G44960, AT1G67130, RABE1c, AT1G54300, AT4G31960, RL3, AGF2, ABA3, STN7, CYP71B9, PIPK11, MIF3,
AT1G02540, AT2G39390, AT3G22345, AT2G34320, AT3G57950, AT3G59910, AT4G22592, AT1G28000, AT3G51320, AT5G41810, AT3G14855, AT4G25390, FBS3, AT4G31320, RD2, UCN, AT5G47440, AT5G40040, AT2G43220, AT1G51000, AT2G42520, AT3G22440, HR4, AT5G09300, ROPGEF9,
AT4G00560, LCR54, AT4G28290, AT4G38225, NOI, AT1G51860, AT5G53440, AT4G39838, DELTA-VPE, AT4G34380, AT4G16720, CYP71B2, ROP1, AT1G51355, NRPB8B, MLP-300B, GRP14, AT5G02960, AT4G14620, CBF4, VIP4, AT5G57080, AT1G53560, MEB1, AT2G40820,
AT1G74490, AT1G29820, BHLH100, RPN12b, AT2G03850, AT2G28490, SCRL25, AT3G05860, AT2G27720, RCAR1, PSAH-1, ICK1, AT5G40400, AT5G06755, sks10, NIC2, AT3G01190, AT1G23040, GLYI4, NIP1;2, PIMT1, AT1G70970, AT3G14067, CYP71A15, AT5G58980,
AT3G03000, AT5G05250, AT3G16900, PCL1, AT1G32140, AT3G29195, BIN4, AT5G48190, AT1G74140, ARO4, RGP4, RTFL10, AT5G60730, AT2G17760, SCL5, AT1G47410, AT5G04760, GolS5, SAT32, AT1G31550, AT3G45220, ABC4, MYB31, IAA18, AT1G27700,
AT2G38570, RLM1, TPS02, HGO, SNL6, AT3G50990, FBW2, AT3G48180, AT2G42190, CDG1, AT2G03740, IQD14, AT1G14490, AT2G29340, AT1G67238, AT3G56320, NAC6, CYP71B23, AT3G16510, AT2G41170, PYL7, AT1G23201, CNGC15, AT5G38810, AT1G14480,
AT1G42980, HDG8, AT1G76010, AT1G07120, PAB6, APK2A, AT1G20310, AT1G26250, AT1G35181, GAE5, AT5G22788, AT5G54000, AT3G61700, AT2G39400, AT1G19660, HVT1, AT3G48209, AT5G65990, AT4G31030, PR1, AT5G51500, URH2, AT3G29190, GID1A, BT4,
AT5G53540, AT1G09400, AT3G47610, AT5G19580, WAG1, GGP3, AT3G51990, AT3G43750, CLPC1, AT1G77770, AT5G04830, AT1G52780, AT3G10290, AT1G20460, UGT88A1, CIPK8, PDF2.1, AT2G30830, AT2G22420, AT5G52270, AT3G10190, AT4G38870, SCAMP4, AT4G30150, AT5G04710,
TOC75-III, AT3G50751, AT5G28237, AT3G63240, AT3G62097, AT1G22067, AT4G13500, STR18, AT3G56230, CEN2, AGL75, AT4G14100, CYP96A1, NAC053, AMY1, AT5G05790, AT3G49055, AT5G40155, AT3G26920, RLP9, AT1G14550, TEM1, 3BETAHSD/D1, AACT1, CRCK2,
NAC083, AT1G62520, AT1G21140, SMT3, NHX6, AT4G05265, AT5G41190, MIOX2, AT5G48540, BGAL4, AT1G19320, CGL1, VSP1, AT3G46360, AT1G31090, AT3G10250, AT5G60350, AT1G27000, MEF1, BGLU35, AT4G15242, AT3G10300, AT1G54290, AT4G18180, AT1G06900,
AT5G05910, FRU, GSO1, AT3G01202, AT3G27860, AT3G29010, SHN1, AT1G20970, CDPMEK, AT5G53340, GASA3, U3D, AT3G22910, UMAMIT46, LUG, SIGE, AT2G41231, VHP2;2, AT1G55690, AT2G29930, IAA34, AT3G46720, AT1G26970, sks18, AT2G42490,
AT4G27340, AT3G45638, LAS1, ST2B, CORI3, EMB1030, AT3G60910, SAG21, BLH3, WAK4, AT1G50120, ABCC2, AT1G49580, RHB1A, AT3G46630, AT1G04360, AT2G39020, AT1G10440, CLF, UPB1, AT5G50890, AT5G57730, AT5G49280, AT2G15270, AT1G23150,
AT5G04680, AT2G16200, AT1G29760, AT1G52855, BIGYIN, ASA1, GLU1, bHLH093, HK3, AT4G13180, VEP1, FRA3, ORP3B, AT3G56270, MEE13, AT1G71170, AT1G53163, HSFB4, AT1G09410, AT3G09550, AT3G04181, AT4G09750, AT4G31240, AT5G52670, AT1G64830,
MIR162a, BME3, PKDM7D, AT4G32440, AT3G10580, NF-YB6, AT3G07700, AT2G31990, AT2G22650, AT3G50430, LCR61, MYB15, RWA3, AT5G14860, MGT1, AT5G67430, AT2G18360, AT2G25737, ASG3, AT5G06730, AT3G54680, emb1417, PRK, AT3G15909, KEA2,
SYTD, INT2, AT2G33890, AT2G40205, AT1G22870, emb1379, EMB2279, ROD1, CKL2, AT1G20967, AT1G77910, AT1G70030, AT3G52920, IQD20, ALDH2B7, AtS40-3, AT4G36700, AT5G44710, AT1G15900, AT4G09440, AT3G57700, ESP4, AT3G56250, NAD-ME2, AT4G05380,
AT4G10400, ABCG35, AT5G24355, AT1G58037, MKK3, AT4G39795, AT5G17350, SGR2, AT5G37000, NRT1.8, PDE345, AT2G35612, AT3G56140, PMR5, AT5G02025, AT1G32250, AT4G29640, AT3G15910, AT2G18980, SCRL27, AT1G16025, AT5G42070, CLPR4, TPPG, AT3G60966,
AT3G10180, EMB1674, AT3G50650, AT1G55045, AT5G48570, TCH4, AT2G21230, RAD23A, FKBP53, AT1G50870, AT3G02315, AT1G56270, RABC2A, GCH, AT3G43220, AT3G16432, DFB, FC1, EDA12, PAE2, AT3G46080, AT1G21580, SEC1B, SEC15A, AT5G55210,
AT4G05270, EMB1467, PHT1;1, AT1G62070, AT1G66820, AT5G42905, AT5G22850, BRL3, AT5G01890, RHD6, PDCB4, AT1G29020, AT3G21945, AT4G19220, HEXO2, SIS, HAL3A, ATBETAFRUCT4, AT2G43730, AT5G02970, AT3G19610, AT5G14495, SK13, AT3G10815, AT4G26830,
AT5G01880, AT1G61470, TASIR-ARF, ORA59, p24beta2, SDRB, ALDH10A9, COBL2, SBT4.12, AT3G58440, AT1G58055, AT3G20220, AT3G04250, AT5G08391, AT3G20200, AT1G49680, AT3G15290, AT5G10650, AT1G21400, Cand7, AT4G36530, HA4, AT5G40460, NAT8, ERF2,
Erv1, AT3G54100, AT3G21320, AT1G65720, TRH1, AT5G01542, AT2G37585, AT3G04330, AT3G01710, AT4G03965, AT3G05350, RLP30, AT3G46420, AT5G15570, ZIFL1, AT4G17790, AT1G15850, YLS2, AT5G16920, SYN2, AT4G21580, CAX7, RGL1, ASP3, AT4G30240,
PEX12, PP2-B10, AT3G04640, AT4G15755, AT4G11910, MYB49, ARA7, AT2G27630, ABCB2, AT2G41380, AT1G80720, AT5G52660, AT4G19410, AT3G46220, AT2G28480, AT3G29000, AT2G18330, AT1G45229, CYP89A6, scpl44, AT4G01935, BGLU10, AT2G37870, AT5G54870, AT1G15002,
FLS5, AT1G71480, LAC10, AT1G20120, AT4G01985, AT3G55665, AT1G55760, AT3G42148, AT1G15670, AT2G32520, NAC041, BAM1, ATTPPA, AT2G43137, AT2G37160, AT3G58250, AT5G13760, AT3G12540, AT3G56360, EMB2656, AT1G35180, AT3G59270, MIR395b, AT2G16530, AT4G27595,
AT5G42940, AT1G47610, GATL3, AT3G26612, SPS3F, SYP21, AT4G00893, AT5G43830, AT5G16010, PEN1, bZIP68, AT2G29970, AT4G20340, AT3G62190, BCS1, AT2G23790, HYR1, AT4G20100, AT4G00200, AT1G60505, AT5G65040, AT1G28304, AT2G31390, AT1G23910, AT1G52870,
MAP1B, KCS7, UBQ10, AT1G76520, BPEp, IBH1, ATG8B, ABCC8, LCR15, OBP4, HTB11, GLR2.5, AT3G06890, AT1G29110, NAC052, AT2G35605, AT2G27389, SK42, AT4G11860, AT4G22513, NRT2:1, AT2G43018, AT3G09490, AT3G11590, AT5G61890,
AT1G14470, GRXS13, AT3G04140, AT1G27921, GLTP1, CPFTSY, AT1G04970, AT1G44120, AT3G16895, BIR6, TPS10, AT5G46105, BEH1, AT5G14940, AT4G31530, AGY1, BTF3, MIR164a, GH9B15, AT5G24000, PUMP1, AAE5, AT2G25735, AT1G64530, KCS5,
AT5G37320, CDKB2;1, AT1G72060, AT2G28671, AT1G29420, AT1G21350, EXO70H3, AT4G16220, COR27, AT1G46840, AT5G09655, GOX1, XIH, AT4G36610, UNE1, RK3, AT2G42290, AT5G11090, AT1G69470, TTL4, AT5G15190, AT3G49350, ZW9, AT2G36030, AT5G64160,
PAP29, PSKR1, AIRP2, MIOX1, AT1G20430, LRL1, AT3G19615, AT3G05932, PAL1, AT1G19310, AT1G71070, AT2G20805, AT3G06210, DELTA-OAT, AT3G45730, AT4G10507, CYP702A3, AT5G57510, AT5G66560, AT4G37409, AT2G14500, AT2G31490, AT1G74010, MSL2, SUS3,
AT5G67340, AT3G23245, OSM34, CDL1, PWP2, MPK3, AT2G24550, AT4G26490, AT2G23148, AT4G22820, NHX8, RGP3, AT4G10955, AT2G27950, AT5G04250, AT3G01311, AT2G36770, AT4G36550, UMAMIT24, AT5G10946, HEMB1, RPL, AT5G04390, AT5G65920, AT2G37670,
AT5G42570, AT4G04690, AT1G22660, AT3G58820, AT1G68680, SSP5, AT1G16560, AT5G09560, NHD1, G3Pp1, AT5G48750, FAR6, AT5G49120, ETP1, AT2G40450, OFP17, TUF, AT4G35820, NDA2, AT4G01140, AT1G16790, AT5G07600, AT1G80150, WDL1, AT5G62340,
AT3G57540, STN1, AT3G09850, AT1G52820, AT2G03380, AT4G20800, GATL4, AT4G11570, AT5G49370, TBL8, AT1G14730, AT2G25450, GP ALPHA 1, AT1G69480, IQD25, AFB4, AT1G17510, AT3G60700, AT1G69890, RK1, BIP2, AT3G62010, GLYI7, ABCI20, AT1G67855,
AT3G04180, AT5G03820, AT5G60000, AT1G79990, AT1G09390, AT1G28580, AT3G24240, BPC7, KNAT6, AT4G17420, AT5G46680, AT1G28695, AT4G27290, MIR822, EIR1, THI2.1, TRFL4, AT3G54190, emb2742, HA8, AT1G79470, AT3G11395, AT5G49600, AT1G73980, AT2G18240,
AT2G42370, AT2G44120, AT2G37370, AIG1, ASML2, UMAMIT45, AT5G11620, AT3G46050, AT1G14549, AT3G26460, AT3G46500, ORG4, AT2G25740, AT3G59120, AT4G35980, LHCB5, CEL5, AT1G10340, PPa2, AT1G05070, AT4G37510, BGLU11, AT1G60370, GBF2, CYP76G1,
DRT112, PLL5, IDD2, AT1G65140, AT3G48450, AT3G20030, ATL4H, D2HGDH, AT1G49000, JASON, AT2G46735, AT4G30790, AT3G45680, OPR2, GOA, AT1G66130, AT4G27900, XTH24, AT1G20520, AT2G28620, AT2G40360, SSL4, AT2G31210, AT3G13010, MES8,
AT5G14990, DEG3, ROPGAP3, HAI3, AT1G58050, FDM1, AT1G51020, AT3G57710, BHLH101, AT4G19520, CYP76C6, chr31, AT1G78520, AT1G55210, AT3G43250, WRKY75, RLP20, AT3G27090, LON3, ATL1F, UAH, AT2G23370, TET14, AT4G39680, ASHH3,
AT5G07630, LCR38, AT3G09950, ZPR1, AT4G12950, AT5G54820, AT1G56690, AT4G20210, BTS, AT5G39910, RBP1, GTE2, TRM12, AT5G22180, TIFY10B, AT3G51360, AT3G50910, CYP86C2, AT4G14342, AT1G30540, AGL83, AT2G26490, AT4G00975, CPT, AT5G24810,
SAE2, AT1G67860, AT2G22942, AT4G34950, STP4, AT5G39940, CYP82C3, YUC7, NDB2, AT1G78140, AT1G15010, YSL2, AT1G50450, AT5G36160, ABA2, AT4G16680, AT5G19930, EXPA23, FKF1, AT1G28281, AT2G44065, AT5G47310, SWEET3, AIG2L, bHLH121,
AT4G31460, CYP710A1, SEC, AT4G00700, AT1G79970, SKIP1, AT5G57040, AT3G50695, CYP716A1, AT5G43180, AT2G37150, AT1G50110, AGAL1, AT3G02320, AT2G22155, AT4G29560, AT1G19200, APT4, OVA5, CAT3, LFY, AT3G18815, AT4G11175, SARA1A, AT1G43910,
AT2G23450, AT4G36052, RABA1d, TSD2, AT4G28330, ANNAT4, AT5G51795, AT3G04650, AT3G15770, AT3G53840, AT1G21000, XRCC2, AT2G33180, AT3G50651, AT2G20030, AT5G48270, ChiC, CBSX3, AT5G38610, LTP, AT4G30872, NUDT2, LOX3, CSLB03, TDT,
AT1G35490, FNR1, AT1G80580, AT3G48860, DABB1, AT1G64260, AT4G30030, POP2, AP4.3A, CKL13, AT3G10015, RCI2A, AT2G43139, AT5G05330, AT1G14460, RHA1B, AT5G67385, CLE9, AT2G26800, BLOS1, HAI1, AT3G60110, CYP86C3, PIN1, AT1G75800,
AT4G17240, AT3G61080, AT2G44090, APG10, AT1G22190, AT1G11860, AT5G45200, AT3G58450, AT1G29560, AT5G07800, AT3G12440, AT3G10820, AT5G02502, CIPK17, AT3G50690, NAC070, AT5G48130, AT5G47660, AT3G09470, AT1G30925, AT4G12731, WNK2, ALDH2C4, AT1G62820, AT2G39320,
AT3G05070, AT4G14622, NET1A, CYP714A1, AT1G15450, BAG5, AT4G08730, AT2G15910, AT1G22040, MBF1A, AT4G32340, AT5G24879, AT2G38370, CAX3, TCH2, SHH1, AT2G32415, ABCI16, CRK36, AT3G49720, AT4G39300, AT5G44630

Regulon: NAP binding targets
Family: NAC
Product: NAC-like, activated by AP3/PI
GEO sample: GSM1925589
